Organism: Xenopus tropicalis
Source: Alliance of Genome Resources disease annotations
Evidence codes: IEA electronic annotation

Associated genes (3):
- krt78 (keratin 78, gene 1): implicated via orthology, IEA based on KRT74 (Hsa)
- krt78.2 (keratin 78, gene 2): implicated via orthology, IEA based on KRT74 (Hsa)
- krt78.4 (keratin 78, gene 4): implicated via orthology, IEA based on KRT74 (Hsa)

Disease: hypotrichosis 3
A hypotrichosis that has material basis in a autosomal dominant mutation of the KRT74 gene on chromosome 12q13.13.
Identifier: DOID:0110700
Synonyms: HTSS2; HYPOTRICHOSIS SIMPLEX OF THE SCALP 2; HYPT3
Parent terms: is a autosomal dominant disease; is a hypotrichosis
